Organism: Homo sapiens
Source: Harmonizome dataset DisGeNET Gene-Disease Associations
Set type: disease
Association: gene-disease associations curated from genetic association studies
Measurement: genetic association by data aggregation from genome-wide association and other genetic association studies

Genes (1):
- IL4 (interleukin 4)

Gene list: Hantavirus Pulmonary Syndrome
A viral infectious disease that results_in infection located_in lung, has_material_basis_in Sin Nombre virus, transmitted_by deer mouse (Myodes glareolus), has_material_basis_in Black Creek Canal virus, transmitted_by cotton rat (Sigmodon hispidus), has_material_basis_in Bayou virus, transmitted_by marsh rice rat (Oryzomys palustris), has_material_basis_in Laguna Negra virus, transmitted_by small vesper mouse (Calomys laucha), or has_material_basis_in Andes virus, transmitted_by rice rat (Oligoryzomys longicaudatus). The infection has_symptom fever, has_symptom muscle pain, has_symptom headache, has_symptom cough, has_symptom vomiting, has_symptom chills which rapidly progress to bilateral interstitial pulmonary infiltrates occurrence, pulmonary edema and hypoxia often resulting in death from shock or cardiac complications. (Human Disease Ontology, DOID_14472)
Link: https://www.disgenet.org/browser/0/1/0/C0243025
